Relations of Homo sapiens CR1L in curated interaction databases, through Pathway Commons

CR1L interacts with ACTA2 (BioGRID) [PMID 33961781]; ACTL6B (BioGRID) [PMID 33961781]; CR1 (BioGRID) [PMID 33961781]; DDHD1 (IntAct/BioGRID) [PMID 32296183]; NFYC (BioGRID) [PMID 33961781]; RMND1 (BioGRID) [PMID 33961781]; SERPINB8 (BioGRID) [PMID 33961781].